GO0009408 response to heat
Homo sapiens, miEAA, miRWalk GO mature

microRNAs (101):
hsa-miR-125b-5p, hsa-miR-34a-5p, hsa-miR-1228-3p, hsa-miR-630, hsa-miR-142-3p, hsa-miR-103a-3p, hsa-miR-192-5p, hsa-miR-320a-3p, hsa-miR-30c-5p, hsa-let-7b-5p, hsa-miR-550a-3p, hsa-miR-98-5p, hsa-miR-335-5p, hsa-miR-92a-3p, hsa-miR-10a-5p, hsa-miR-146b-5p, hsa-let-7a-5p, hsa-miR-21-5p, hsa-miR-181a-5p, hsa-miR-193b-3p, hsa-miR-224-5p, hsa-miR-1-3p, hsa-miR-181b-5p, hsa-miR-182-5p, hsa-miR-942-5p,
hsa-miR-20a-5p, hsa-miR-302a-3p, hsa-miR-421, hsa-miR-204-5p, hsa-miR-30e-5p, hsa-miR-16-5p, hsa-miR-181d-5p, hsa-miR-222-3p, hsa-miR-149-3p, hsa-miR-200c-3p, hsa-miR-185-5p, hsa-miR-93-5p, hsa-miR-30a-5p, hsa-miR-34b-3p, hsa-miR-17-5p, hsa-miR-126-3p, hsa-miR-451a, hsa-miR-30b-5p, hsa-miR-126-5p, hsa-miR-375-3p, hsa-miR-24-2-5p, hsa-miR-302c-3p, hsa-miR-24-3p, hsa-miR-520b-3p, hsa-miR-200b-3p,
hsa-miR-196a-5p, hsa-miR-155-5p, hsa-miR-373-3p, hsa-miR-99a-5p, hsa-miR-615-3p, hsa-miR-148a-3p, hsa-miR-449a, hsa-miR-195-5p, hsa-miR-29c-3p, hsa-miR-34c-5p, hsa-miR-449c-5p, hsa-miR-29a-3p, hsa-miR-197-3p, hsa-miR-34b-5p, hsa-miR-203a-3p, hsa-miR-181c-5p, hsa-miR-19b-3p, hsa-miR-302d-3p, hsa-miR-149-5p, hsa-miR-29b-3p, hsa-miR-877-5p, hsa-miR-96-5p, hsa-miR-196b-5p, hsa-miR-15a-5p, hsa-miR-23a-3p,
hsa-miR-30d-5p, hsa-miR-26b-5p, hsa-miR-153-3p, hsa-miR-383-5p, hsa-miR-124-3p, hsa-miR-148b-3p, hsa-miR-877-3p, hsa-miR-377-3p, hsa-miR-136-5p, hsa-miR-760, hsa-miR-143-3p, hsa-miR-215-5p, hsa-miR-484, hsa-miR-338-3p, hsa-miR-296-3p, hsa-miR-7-5p, hsa-miR-92b-3p, hsa-miR-365a-3p, hsa-miR-328-3p, hsa-miR-31-5p, hsa-miR-15b-5p, hsa-miR-296-5p, hsa-miR-455-3p, hsa-miR-378a-3p, hsa-miR-429,
hsa-miR-302b-3p
